Organism: Homo sapiens
Source: miEAA, miRWalk GO mature

microRNAs (5):
hsa-let-7b-5p, hsa-miR-125b-5p, hsa-miR-222-3p, hsa-miR-25-3p, hsa-miR-30c-5p

microRNA set: GO0030915 smc5 smc6 complex
